# hepatitis

Organism: Caenorhabditis elegans
Source: Alliance of Genome Resources disease annotations
Evidence codes: IEA electronic annotation

A liver disease that is characterized as an inflammation of the liver.

Associated genes (13):
- acn-1 (Inactive angiotensin-converting enzyme-related protein): marker via orthology, IEA based on Ace (Rno)
- ccm-3 (Programmed cell death protein 10 homolog): marker via orthology, IEA based on PDCD10 (Hsa)
- cua-1 (P-type Cu(+) transporter): implicated via orthology, IEA based on Atp7b (Rno)
- F11E6.8 (Protein kinase domain-containing protein;Serine-threonine/tyrosine-protein kinase catalytic domain-containing protein): marker via orthology, IEA based on MET (Hsa); IEA based on Met (Rno)
- F21G4.1 (Solute carrier organic anion transporter family member): marker via orthology, IEA based on Slco1b2 (Rno)
- F47E1.2 (Solute carrier organic anion transporter family member): marker via orthology, IEA based on Slco1b2 (Rno)
- F47E1.4 (Solute carrier organic anion transporter family member): marker via orthology, IEA based on Slco1b2 (Rno)
- nth-1 (Endonuclease III homolog): marker via orthology, IEA based on Nthl1 (Rno)
- shc-1 (SHC-transforming protein homolog 1): marker via orthology, IEA based on Shc1 (Rno)
- ver-1 (Protein ver-1): marker via orthology, IEA based on Kit (Rno)
- ver-3 (Tyrosine-protein kinase receptor ver-3): marker via orthology, IEA based on Kit (Rno)
- ver-4 (Tyrosine-protein kinase receptor ver-4): marker via orthology, IEA based on Kit (Rno)
- Y32F6B.1 (Solute carrier organic anion transporter family member): marker via orthology, IEA based on Slco1b2 (Rno)

Further genes annotated to more specific terms (138):
- abt-2 (ABC transporter domain-containing protein)
- adr-2 (Double-stranded RNA-specific adenosine deaminase adr-2)
- ahr-1 (Aryl hydrocarbon receptor protein 1)
- air-2 (Aurora/IPL1-related protein kinase 2)
- akt-1 (Serine/threonine-protein kinase akt-1)
- akt-2 (Serine/threonine-protein kinase akt-2)
- apl-1 (Amyloid-beta-like protein)
- blmp-1 (B lymphocyte-induced maturation protein 1 homolog)
- C32F10.8 (alanine transaminase)
- C53D5.5 (Gamma-glutamyltranspeptidase 1)
- cah-3 (Putative carbonic anhydrase 3)
- cah-5 (Putative carbonic anhydrase 5)
- cah-6 (Carbonic anhydrase)
- clec-224 (C-type lectin domain-containing protein)
- cpt-1 (carnitine O-palmitoyltransferase)
- cyd-1 (G1/S-specific cyclin-D)
- cyp-14A1 (CYtochrome P450 family)
- cyp-14A2 (CYtochrome P450 family)
- cyp-14A3 (CYtochrome P450 family)
- cyp-14A4 (CYtochrome P450 family)
- cyp-14A5 (CYtochrome P450 family)
- cyp-23A1 (CYtochrome P450 family)
- cyp-33A1 (CYtochrome P450 family)
- cyp-33B1 (CYtochrome P450 family)
- cyp-33C1 (CYtochrome P450 family)
- cyp-33C11 (CYtochrome P450 family)
- cyp-33C12 (CYtochrome P450 family)
- cyp-33C2 (CYtochrome P450 family)
- cyp-33C3 (CYtochrome P450 family)
- cyp-33C4 (CYtochrome P450 family)
- cyp-33C5 (CYtochrome P450 family)
- cyp-33C6 (CYtochrome P450 family)
- cyp-33C7 (CYtochrome P450 family)
- cyp-33C8 (CYtochrome P450 family)
- cyp-33C9 (CYtochrome P450 family)
- cyp-33D1 (CYtochrome P450 family)
- cyp-33D3 (CYtochrome P450 family)
- cyp-33E1 (CYtochrome P450 family)
- cyp-33E2 (CYtochrome P450 family)
- cyp-34A1 (CYtochrome P450 family)
- cyp-34A10 (CYtochrome P450 family)
- cyp-34A2 (CYtochrome P450 family)
- cyp-34A5 (CYtochrome P450 family)
- cyp-34A6 (CYtochrome P450 family)
- cyp-34A7 (CYtochrome P450 family)
- cyp-34A8 (CYtochrome P450 family)
- cyp-34A9 (CYtochrome P450 family)
- cyp-35A1 (CYtochrome P450 family)
- cyp-35A2 (CYtochrome P450 family)
- cyp-35A3 (CYtochrome P450 family)
- cyp-35A4 (CYtochrome P450 family)
- cyp-35A5 (CYtochrome P450 family)
- cyp-35B1 (CYtochrome P450 family)
- cyp-35B2 (CYtochrome P450 family)
- cyp-35B3 (CYtochrome P450 family)
- cyp-35C1 (CYtochrome P450 family)
- cyp-35D1 (putative cytochrome P450 cyp-35D1)
- cyp-36A1 (putative cytochrome P450 CYP36A1)
- cyp-44A1 (putative cytochrome P450 CYP44)
- dach-1 (CYtochrome P450 family)
- daf-12 (Nuclear hormone receptor HR3;Nuclear hormone receptor family member daf-12)
- daf-9 (3-ketosteroid oxygenase;Cytochrome P450)
- ddr-2 (Discoidin domain-containing receptor tyrosine kinase B)
- eftu-2 (Tr-type G domain-containing protein)
- F46A8.3 (Galectin)
- F46H5.4 (C2 DOCK-type domain-containing protein)
- F49F1.11 (Galectin)
- F49F1.18 (Galectin)
- F49F1.9 (Galectin)
- gldi-2 (EGF-like domain-containing protein)
- gst-10 (Glutathione S-transferase P 10;glutathione transferase)
- gst-23 (Glutathione S-transferase)
- H14N18.4 (Gamma-glutamyltranspeptidase 1)
- haf-7 (HAlF transporter (PGP related))
- haf-8 (HAlF transporter (PGP related))
- hap-1 (Inosine triphosphate pyrophosphatase)
- hmgr-1 (3-hydroxy-3-methylglutaryl coenzyme A reductase)
- hmp-2 (Armadillo/beta-catenin-like repeat protein;Beta-catenin-like protein hmp-2)
- lec-10 (Galectin)
- lec-6 (Galectin)
- lec-7 (putative galaptin lec-7)
- lec-8 (putative galaptin lec-8)
- lec-9 (Galectin)
- let-60 (Ras protein let-60)
- lrp-2 (EGF-like domain-containing protein)
- mig-15 (Serine/threonine-protein kinase mig-15)
- mod-5 (Transporter)
- mrp-1 (ABC-type glutathione-S-conjugate transporter)
- mrp-2 (ABC-type glutathione-S-conjugate transporter)
- mrp-7 (Multidrug resistance protein mrp-7)
- mthf-1 (putative methylenetetrahydrofolate reductase (NADPH))
- nhr-159 (NR LBD domain-containing protein;Nuclear Hormone Receptor family)
- nhr-188 (Nuclear Hormone Receptor family)
- nhr-189 (Nuclear Hormone Receptor family)
- nhr-2 (Nuclear hormone receptor family member nhr-2)
- nhr-253 (Nuclear Hormone Receptor family)
- nhr-48 (Nuclear hormone receptor family member nhr-48;Nuclear receptor domain-containing protein)
- pdi-3 (Protein disulfide-isomerase)
- pek-1 (Eukaryotic translation initiation factor 2-alpha kinase pek-1)
- pgp-1 (Multidrug resistance protein pgp-1)
- pgp-12 (P-GlycoProtein related)
- pgp-14 (P-glycoprotein 14)
- pgp-2 (ABC-type xenobiotic transporter)
- pgp-3 (Multidrug resistance protein pgp-3)
- pgp-4 (P-GlycoProtein related)
- pgp-5 (P-GlycoProtein related)
- pgp-6 (P-GlycoProtein related)
- pgp-7 (P-GlycoProtein related)
- pgp-8 (P-GlycoProtein related)
- pgp-9 (P-GlycoProtein related)
- rege-1 (Endoribonuclease rege-1)
- sahd-1 (Deoxynucleoside triphosphate triphosphohydrolase sahd-1)
- sbp-1 (Processed sterol regulatory element binding protein sbp-1)
- sma-4 (Dwarfin sma-4;MH2 domain-containing protein)
- smf-1 (NRAMP-like transporter smf-1)
- smf-2 (NRAMP-like transporter smf-2)
- smf-3 (NRAMP-like transporter smf-3)
- srp-2 (Serpin domain-containing protein)
- srp-6 (Serpin domain-containing protein)
- srp-7 (Serpin domain-containing protein)
- srp-8 (Serpin domain-containing protein)
- sta-1 (Signal transducer and activator of transcription 1)
- T03D8.6 (Gamma-glutamyltransferase;Gamma-glutamyltranspeptidase 1)
- tol-1 (TIR domain-containing protein)
- trt-1 (Telomerase reverse transcriptase)
- ugt-37 (glucuronosyltransferase)
- ugt-39 (glucuronosyltransferase)
- ugt-40 (glucuronosyltransferase)
- ugt-41 (glucuronosyltransferase)
- ugt-42 (glucuronosyltransferase)
- ugt-52 (glucuronosyltransferase)
- ugt-61 (UDP-glucuronosyltransferase)
- ugt-62 (UDP-glucuronosyltransferase)
- W03F9.4 (Choline/carnitine acyltransferase domain-containing protein)
- Y38E10A.8 (Protein kinase domain-containing protein)
- Y71G10AR.4 (P3 protein)
- Y7A9A.1 (Gamma-glutamyltranspeptidase 1)
- zfh-2 (Zinc Finger and Homeobox;Zinc finger homeobox protein 4;Zinc finger protein)

Identifier: DOID:2237
Parent terms: is a liver disease
Child terms with annotated genes: alcoholic hepatitis (27); viral hepatitis (113); Chronic Hepatitis (54)
